Organism: Arabidopsis thaliana
Source: Gene Ontology annotations
Aspect: biological process
Evidence codes: IBA biological aspect of ancestor; IEA electronic annotation; IGI genetic interaction; IMP mutant phenotype

Genes annotated directly (6):
- GN (sec7 domain-containing protein): involved in, IMP PMID:12553910
- VPS46.1 (vacuolar protein sorting 46.1): acts upstream of or within, IGI with VPS46.2 PMID:19304934 | involved in, IBA
- AT5G04920 (EAP30/Vps36 family protein): involved in, IEA
- VPS46.2 (SNF7 family protein): acts upstream of or within, IGI with VPS46.1 PMID:19304934 | involved in, IBA
- VPS28-1 (vacuolar protein sorting-associated protein-like protein): involved in, IEA
- VPS28-2 (Vacuolar protein sorting-associated protein VPS28 family protein): involved in, IEA

Genes annotated directly: involved in, IBA (5):
- VPS2.1 (SNF7 family protein)
- VPS2.2 (SNF7 family protein)
- VPS2.3 (vacuolar protein sorting-associated protein 2.3)
- VPS24.1 (SNF7 family protein)
- VPS24.2 (SNF7 family protein)

Further genes annotated to more specific terms (23):
- AMSH1 (associated molecule with the SH3 domain of STAM 1)
- AMSH2 (associated molecule with the SH3 domain of STAM 2)
- AMSH3 (associated molecule with the SH3 domain of STAM 3)
- AT1G06210 (ENTH/VHS/GAT family protein)
- AT1G15130 (Endosomal targeting BRO1-like domain-containing protein)
- AT1G21380 (Target of Myb protein 1)
- AT1G76970 (Target of Myb protein 1)
- AT2G38410 (ENTH/VHS/GAT family protein)
- AT3G08790 (ENTH/VHS/GAT family protein)
- AT3G31960 (miscRNA)
- AT4G32760 (ENTH/VHS/GAT family protein)
- AT5G01760 (ENTH/VHS/GAT family protein)
- AT5G16880 (Target of Myb protein 1)
- AT5G63640 (ENTH/VHS/GAT family protein)
- EXT-like (hydroxyproline-rich glycoprotein family protein)
- SNF7.1 (SNF7 family protein)
- SNF7.2 (SNF7 family protein)
- VPS20.1 (SNF7 family protein)
- VPS20.2 (vacuolar protein sorting-associated protein 20.2)
- VPS22 (EAP30/Vps36 family protein)
- VPS25 (E2F/DP family winged-helix DNA-binding domain-containing protein)
- VPS60.1 (SNF7 family protein)
- VPS60.2 (SNF7 family protein)

GO term: endosome transport via multivesicular body sorting pathway
The directed movement of substances from endosomes to lysosomes or vacuoles by a pathway in which molecules are sorted into multivesicular bodies, which then fuse with the target compartment.
Identifier: GO:0032509
Synonyms: endosome transport via MVB sorting pathway
Parent terms: is a endosomal transport; is a multivesicular body sorting pathway
Child terms with annotated genes: late endosome to vacuole transport via multivesicular body sorting pathway (26)
